resistance to chemicals: decreased (cyclosporin A | lithium chloride)
Saccharomyces cerevisiae S288C, Saccharomyces Genome Database phenotype annotations

Parent terms: is a resistance to chemicals: decreased

Genes whose perturbation gives this phenotype (1):
- ZPR1 (zinc finger-containing protein ZPR1): conditional, classical genetics, permissive temperature (25°C) PMID:12242280
